NONHSAG020424
Homo sapiens, miEAA, NPInter mature

microRNAs (4):
- hsa-miR-129-2-3p
- hsa-miR-129-5p
- hsa-miR-340-5p
- hsa-miR-3139
